# ZNF32 (zinc finger protein 32)

Organism: Homo sapiens
Source: ChEA3 tissue library, osteoblast
Content: genes co-expressed with the factor in samples of this tissue

Co-expressed genes (300):
HIKESHI, DPH5, MIF4GD, COA5, PARD6A, MRPS14, FAM229B, TRIAP1, SMDT1, RPP38, SURF1, CGRRF1, MED11, SNAPC5, NDUFB5, NPM2, LIAS, ZSCAN16, CCL11, POP5, EXOSC1, POLR1H, COPS9, PI3, RPS23,
TIMM8B, MRPS31, RBP7, RPS27, TEFM, RP11-452G18.2, CRYBG2, SETD9, TREM2, RPL39, CLPSL1, RPS2P46, DEFT1P, MESP1, SPATA24, C1orf54, SERPINB4, TMEM242, SNAPIN, BEX2, FDX1, RP11-108M9.5, MGST2, MRPL34, C1orf50,
PFDN4, MORN2, LAMTOR4, ITGAE, ANAPC16, GKAP1, LKAAEAR1, CCM2L, ZNHIT3, BLOC1S1, AC090498.1, GON7, SMIM1, MRPL32, KRT222, RPL41, CCL3, RNASEH2C, RPL31, LCE1C, ANAPC10, YBEY, RHOV, TRAPPC6A, NUP37,
CISD1, RPS15A, BOLA1, ADPRM, WNT4, TZMP1, BCL2A1, RP11-613M5.2, UQCC2, TMEM256, TMEM52, TMSB15B, CKLF, TMEM14C, DHDH, RPL32P29, RANGRF, RPS13, AC245100.1, KLRC3, NDUFA2, VCF2, CBY1, TMEM126A, PXMP2,
TMEM160, DYNLT2B, ENHO, UQCRQ, RPL39L, SDHD, PTRHD1, MRPL51, NDUFA12, CSF2, COPS5, C12orf57, SEC11A, SVBP, RPSAP14, MED30, TMEM126B, KGD4, RPS27A, TLCD5, PSMA2, MRPL33, NAA38, RLN2, CFAP68,
PTPMT1, ZSWIM7, IFTAP, CWC15, RPL37A, SMIM26, DNAJC19, H2BC9, DMAC1, MRPL46, SYCE1L, RAB5IF, CCL3L1, GNGT2, CHAC2, SF3B6, LGALS4, CATSPER1, COX7B, RPL30, SUMO2P17, C16orf95, PECAM1, SURF2, TOMM5,
REM2, HINT2, AQP5, ZNF593, COA3, RPL34, RP9P, SMIM19, COX7A2, RP11-244H18.4, RPL13P12, CCDC28A, CNFN, THYN1, AC138517.5, TCEAL5, ETNPPL, RPS18, POLR2H, PYURF, IGBP1, MRPL13, PDCD2, NEURL3, DCXR,
RPL23, MRPL1, ACOT8, MRPS23, COX14, RP11-158C21.2, CCNB1IP1, RXRG, GPR87, LHX3, PRTFDC1, RPL32, KRABD1, RPS17, ATP5PO, ZNF771, RPL21, RPS2P32, PFDN5, PPP2R3C, GCHFR, MTHFS, TEX29, NFU1, CHCHD1,
POLR1D, APOC3, CD70, RPL23AP65, IFI27L1, NENF, LCE1E, RPS3AP47, CHCHD5, C19orf81, HSCB, MRPL54, SDHAF2, DPY30, MRPL27, MSMB, HMSD, DEFA1, MEIG1, TRIM51, COX6A1, S100A8, B9D1, ALKBH7, KRT78,
NDUFB11, RBX1, TIMM9, MRPS21, AC073135.3, SS18L2, RIDA, LRRC26, SCGB1D2, TMEM218, PDYN, MRPL53, HINT1, CDC26, DEFB4B, RBIS, PSTK, ACYP1, TNNI3, SNRPG, FMC1, FKBP3, ITGA2B, LYRM1, NTHL1,
DPM3, GLS2, BRMS1L, ERVK3-1, MRPL18, NDUFA3, COX7C, MRPL47, COA6, PSPHP1, TMEM258, CCDC167, CRYBA1, ZBBX, ECSCR, AAMDC, UXT, RBMX2, POLR2G, CCL7, PSMG2, NDUFB3, ISCA2, LAGE3, COX5B,
RPA3, CRIPT, HHATL, LSM5, MRPL52, NDUFB6, AC241585.1, NDUFA13, RP11-1016B18.1, ADGRE1, CH17-124M20.1, PCBD1, ELOB, LYSET, RPL23AP42, STOML3, ZNG1B, C5orf63, WFDC2, ZNF101P1, PEX39, RPS7P10, ROMO1, KRT10-AS1, UBL5
